WP437 EGF EGFR Signaling Pathway
Homo sapiens, miEAA, miRWalk Pathways mature

microRNAs (202):
hsa-miR-25-3p, hsa-miR-519d-3p, hsa-miR-143-3p, hsa-miR-193b-5p, hsa-miR-499a-5p, hsa-miR-423-5p, hsa-miR-505-5p, hsa-miR-142-3p, hsa-miR-320a-3p, hsa-miR-34a-5p, hsa-miR-26b-5p, hsa-let-7g-5p, hsa-miR-199a-3p, hsa-miR-19a-3p, hsa-miR-378a-5p, hsa-miR-302a-3p, hsa-miR-130b-5p, hsa-miR-744-3p, hsa-miR-194-5p, hsa-miR-30c-5p, hsa-miR-103a-3p, hsa-miR-542-5p, hsa-miR-1914-3p, hsa-miR-29a-3p, hsa-miR-132-3p,
hsa-miR-1914-5p, hsa-miR-296-5p, hsa-miR-133a-3p, hsa-miR-424-5p, hsa-miR-199a-5p, hsa-mir-106a, hsa-let-7c-5p, hsa-miR-22-3p, hsa-miR-126-3p, hsa-miR-362-3p, hsa-miR-505-3p, hsa-miR-182-5p, hsa-miR-140-3p, hsa-miR-615-3p, hsa-miR-24-2-5p, hsa-miR-222-3p, hsa-miR-214-3p, hsa-miR-149-3p, hsa-miR-185-5p, hsa-miR-133b, hsa-miR-301b-3p, hsa-miR-99b-5p, hsa-let-7f-5p, hsa-miR-1180-3p, hsa-miR-106b-3p,
hsa-miR-296-3p, hsa-miR-206, hsa-miR-191-5p, hsa-miR-92a-3p, hsa-miR-19b-3p, hsa-miR-223-3p, hsa-miR-15a-5p, hsa-miR-10a-5p, hsa-miR-29c-3p, hsa-miR-378a-3p, hsa-miR-221-3p, hsa-let-7e-5p, hsa-miR-17-3p, hsa-miR-196a-5p, hsa-miR-766-3p, hsa-miR-28-5p, hsa-miR-218-5p, hsa-miR-32-5p, hsa-miR-337-3p, hsa-miR-26a-5p, hsa-miR-181a-5p, hsa-miR-200b-3p, hsa-miR-29b-3p, hsa-miR-92b-5p, hsa-miR-145-5p,
hsa-miR-342-3p, hsa-miR-489-3p, hsa-miR-532-3p, hsa-miR-374a-5p, hsa-miR-98-5p, hsa-miR-1226-3p, hsa-miR-548d-3p, hsa-miR-877-3p, hsa-miR-186-5p, hsa-miR-423-3p, hsa-miR-193b-3p, hsa-miR-23a-5p, hsa-miR-877-5p, hsa-miR-9-5p, hsa-miR-33a-5p, hsa-miR-130a-3p, hsa-miR-139-5p, hsa-miR-559, hsa-miR-128-3p, hsa-miR-106b-5p, hsa-miR-330-3p, hsa-miR-181c-5p, hsa-miR-146a-5p, hsa-miR-193a-3p, hsa-miR-1260b,
hsa-miR-195-5p, hsa-miR-335-5p, hsa-miR-93-5p, hsa-miR-652-3p, hsa-miR-324-5p, hsa-let-7a-5p, hsa-miR-744-5p, hsa-miR-200a-3p, hsa-miR-149-5p, hsa-miR-137-3p, hsa-miR-16-5p, hsa-miR-7-5p, hsa-mir-106b, hsa-miR-23a-3p, hsa-miR-124-3p, hsa-miR-503-5p, hsa-let-7b-5p, hsa-miR-302c-3p, hsa-miR-519c-3p, hsa-miR-148a-3p, hsa-miR-608, hsa-miR-27a-3p, hsa-miR-200c-3p, hsa-miR-184, hsa-miR-205-5p,
hsa-miR-1229-3p, hsa-miR-93-3p, hsa-miR-107, hsa-miR-520b-3p, hsa-miR-34c-5p, hsa-miR-199b-5p, hsa-miR-302b-3p, hsa-miR-125b-5p, hsa-miR-769-5p, hsa-miR-18a-5p, hsa-miR-130b-3p, hsa-miR-144-3p, hsa-miR-192-5p, hsa-miR-153-3p, hsa-miR-519a-3p, hsa-miR-375-3p, hsa-miR-30b-5p, hsa-miR-589-3p, hsa-miR-429, hsa-miR-92a-1-5p, hsa-miR-23b-3p, hsa-miR-34b-5p, hsa-miR-21-5p, hsa-miR-122-5p, hsa-miR-625-5p,
hsa-miR-92b-3p, hsa-miR-24-3p, hsa-miR-135a-5p, hsa-miR-20a-5p, hsa-miR-671-5p, hsa-miR-129-1-3p, hsa-miR-96-5p, hsa-miR-1296-5p, hsa-miR-138-5p, hsa-miR-181b-5p, hsa-miR-141-3p, hsa-miR-183-5p, hsa-miR-106a-5p, hsa-miR-10b-5p, hsa-miR-224-5p, hsa-miR-376a-3p, hsa-miR-18a-3p, hsa-miR-181d-5p, hsa-miR-421, hsa-miR-1-3p, hsa-miR-451a, hsa-miR-15b-5p, hsa-miR-155-5p, hsa-miR-494-3p, hsa-miR-302d-3p,
hsa-miR-326, hsa-miR-20b-5p, hsa-miR-31-3p, hsa-miR-324-3p, hsa-miR-663a, hsa-miR-433-3p, hsa-miR-100-5p, hsa-miR-125a-5p, hsa-miR-140-5p, hsa-miR-216a-5p, hsa-miR-27b-3p, hsa-miR-101-3p, hsa-miR-497-5p, hsa-miR-484, hsa-miR-99a-5p, hsa-miR-203a-3p, hsa-miR-17-5p, hsa-miR-215-5p, hsa-miR-590-3p, hsa-miR-217-5p, hsa-miR-331-3p, hsa-miR-425-5p, hsa-miR-622, hsa-miR-30a-5p, hsa-miR-204-5p,
hsa-miR-1301-3p, hsa-miR-31-5p
